Organism: Homo sapiens
Source: Harmonizome dataset DisGeNET Gene-Disease Associations
Set type: disease
Association: gene-disease associations curated from genetic association studies
Measurement: genetic association by data aggregation from genome-wide association and other genetic association studies

Genes (52):
RNF113A, TIMP2, VEGFA, FOXC2, XPA, FLI1, FERMT1, MMP1, OVOL2, ABHD5, TNFRSF1B, PLEC, APC, GBA1, ALOXE3, NF1, LIPN, XPC, ITGB4, GTF2H5, MPLKIP, ABCA12, CD28, POLR3A, COL7A1,
CYP1B1, SULT2B1, TWIST2, NIPAL4, LRP4, DHODH, SDR9C7, UROS, ERCC2, ALOX12B, DDB2, ERCC4, MBTPS2, ERCC3, CERS3, TGM1, ITGA6, PNPLA1, GTF2E2, ERCC5, ERCC6, ABCA1, CPAMD8, CYP4F22, GATA1,
POLH, CTLA4

Gene set: Ectropion
Link: https://www.disgenet.org/browser/0/1/0/C0013592
